Organism: Caenorhabditis elegans
Source: WormEnrichr library Coexpression Predicted GO Molecular Function 2018
Set type: genes predicted for the term from their co-expression with genes already linked to it

Genes (122):
gfm-1, spl-3, ltah-1.2, ads-1, acl-7, K04C2.2, pgp-11, ugt-17, glt-1, azin-1, sulp-7, elo-2, acox-1.4, pmt-1, fard-1, K12H4.7, ctsa-2, eelo-2, C04E12.4, cra-1, iars-2, hmit-1.3, tpi-1, gta-1, kcc-2,
wars-1, K02F3.2, csq-1, ges-1, vars-1, sec-23, gmps-1, gcp-2.1, cept-1, exc-15, ctsa-3.1, men-1, Y7A5A.1, F46F11.1, Y47G6A.5, rme-1, nsun-2, abce-1, C18B2.5, Y70G10A.3, pgp-3, vha-11, trak-1, haf-4, kat-1,
ipgm-1, cars-1, spl-1, ech-5, gsy-1, prdh-1, dhcr-24, pph-5, coq-8, haf-9, F35C8.5, kdin-1, Y54E10A.11, alh-6, C31H5.6, asp-5, ctsa-1.1, ace-2, hpo-29, rhr-1, cpna-1, cyp-33C9, aco-2, kcc-1, abhd-3.2,
vha-6, fce-1, F56F10.1, alh-1, glna-1, vps-54, Y54E2A.4, T04A8.7, pcp-3, inx-16, itr-1, bcat-1, fshr-1, AC3.5, R07E3.1, alh-11, tsn-1, asp-2, cpz-2, sma-10, eppl-1, gly-5, atad-3, rack-1, oatr-1,
eat-6, Y32F6A.4, pmt-2, rps-3, T16G12.1, mct-3, nhx-8, F11F1.1, gcst-1, iars-1, ears-1, pcp-1, pept-3, abt-4, gpi-1, gon-2, dhs-3, B0303.11, nuo-5, pitr-1, ivd-1, gba-1

Gene set: amino acid binding (GO:0016597)
